Organism: Danio rerio
Source: FishEnrichr library Anatomy GeneRIF Predicted zscore
Set type: genes predicted for the term from their co-expression with genes already linked to it

Genes (53):
akap12b, alcamb, apela, bmp2b, bmp4, brd2a, ccnd1, cdx4, cfl1l, cldne, crabp2b, ctcf, cyp26a1, ddx39ab, dld, dlx3b, dvl2, etv4, etv5b, fbl, foxi1, fzd7b, gbx1, grhl3, has2,
hdac1, her1, her7, ism1, mych, pnrc2, pou5f3, rac1a, rbmx, sae1, sfrp1a, smarca4a, smo, snai1a, snw1, stm, tbx16, tbxta, tdgf1, tfap2c, tp63, vangl2, vox, vrtn, wnt5b,
wnt8-2, zic2b, znf703

Gene list: dental organ
